GO term: L-serine import across plasma membrane
Species: Rattus norvegicus
Database: Gene Ontology annotations
Description: The directed movement of L-serine into a cell.
Identifier: GO:1903812
Synonyms: L-serine import into cell
Parent terms: is a L-serine transport; is a serine import across plasma membrane; is a L-alpha-amino acid transmembrane transport
Aspect: biological process
Evidence codes: IDA direct assay; ISO sequence orthology

Genes annotated directly (3):
- Slc1a4 (solute carrier family 1 member 4): involved in, ISO
- Slc38a2 (solute carrier family 38, member 2): involved in, IDA PMID:16629640
- Slc38a5 (solute carrier family 38, member 5): involved in, IDA PMID:16629640
